Organism: Homo sapiens
Source: RegNetwork

Targets (6):
L3MBTL1, MAPK3, MAPK1, ETV6, ETS2, ETS1

Regulator: ETV7 (ETS variant transcription factor 7)
